Organism: Homo sapiens
Source: miEAA, GO Annotations indirect mature

microRNAs (18):
hsa-miR-203a-3p hsa-miR-7114-3p hsa-miR-6832-3p hsa-miR-449b-3p hsa-miR-3163 hsa-miR-590-5p hsa-miR-6809-3p hsa-miR-1180-5p hsa-miR-4753-3p hsa-miR-3662 hsa-miR-7848-3p hsa-miR-4495 hsa-miR-193b-3p hsa-miR-548e-5p hsa-miR-5680 hsa-miR-4750-3p hsa-miR-3148 hsa-miR-664a-3p

microRNA set: negative regulation of oocyte maturation (GO:1900194)
